# Secondary Malignant Neoplasm Of Kidney

Organism: Homo sapiens
Source: Harmonizome dataset DisGeNET Gene-Disease Associations
Set type: disease
Association: gene-disease associations curated from genetic association studies
Measurement: genetic association by data aggregation from genome-wide association and other genetic association studies

Genes (8):
- CTSH (cathepsin H)
- DERL3 (derlin 3)
- ERBB2 (erb-b2 receptor tyrosine kinase 2)
- FGF4 (fibroblast growth factor 4)
- NRAS (NRAS proto-oncogene, GTPase)
- PTEN (phosphatase and tensin homolog)
- SMUG1 (single-strand-selective monofunctional uracil-DNA glycosylase 1)
- SYVN1 (synoviolin 1)

Link: https://www.disgenet.org/browser/0/1/0/C0153685
